# Mitochondrial myopathy-cerebellar ataxia-pigmentary retinopathy syndrome ORPHA:502423

Organism: Homo sapiens
Source: Enrichr library Orphanet Augmented 2021
Set type: genes associated with a disease
Resource: http://www.orphadata.org/

Genes (101):
- CCDC86 (coiled-coil domain containing 86)
- BOP1 (BOP1 ribosomal biogenesis factor)
- SARS2 (seryl-tRNA synthetase 2, mitochondrial)
- MSTO1 (misato mitochondrial distribution and morphology regulator 1)
- NUP188 (nucleoporin 188)
- BYSL (bystin like)
- CTU2 (cytosolic thiouridylase subunit 2)
- PPRC1 (PPARG related coactivator 1)
- NAT10 (N-acetyltransferase 10)
- NSUN2 (NOP2/Sun RNA methyltransferase 2)
- SMPD4 (sphingomyelin phosphodiesterase 4)
- PRMT5 (protein arginine methyltransferase 5)
- SMYD5 (SMYD family member 5)
- ELAC2 (elaC ribonuclease Z 2)
- RECQL4 (RecQ like helicase 4)
- DDX11 (DEAD/H-box helicase 11)
- CAD (carbamoyl-phosphate synthetase 2, aspartate transcarbamylase, and dihydroorotase)
- FASTKD4 (FASTK mitochondrial RNA regulator 4)
- ATAD3A (ATPase family AAA domain containing 3A)
- PA2G4 (proliferation-associated 2G4)
- HGH1 (HGH1 cochaperone)
- FBXL6 (F-box and leucine rich repeat protein 6)
- AARS2 (alanyl-tRNA synthetase 2, mitochondrial)
- UBAP2L (ubiquitin associated protein 2 like)
- MSTO2P (misato family member 2, pseudogene)
- PMPCA (peptidase, mitochondrial processing subunit alpha)
- PFAS (phosphoribosylformylglycinamidine synthase)
- MARS1 (methionyl-tRNA synthetase 1)
- ALKBH2 (alkB homolog 2, alpha-ketoglutarate dependent dioxygenase)
- GEMIN4 (gem nuclear organelle associated protein 4)
- TRMT1 (tRNA methyltransferase 1)
- TARBP2 (TARBP2 subunit of RISC loading complex)
- TIMELESS (timeless circadian regulator)
- FTSJ3 (FtsJ RNA 2'-O-methyltransferase 3)
- ERAL1 (Era like 12S mitochondrial rRNA chaperone 1)
- DPH2 (diphthamide biosynthesis 2)
- RRP9 (ribosomal RNA processing 9, U3 small nucleolar RNA binding protein)
- EEF2KMT (eukaryotic elongation factor 2 lysine methyltransferase)
- TUT1 (terminal uridylyl transferase 1, U6 snRNA-specific)
- LAS1L (LAS1 like ribosome biogenesis factor)
- GTF2H4 (general transcription factor IIH subunit 4)
- WDR5 (WD repeat domain 5)
- EDC3 (enhancer of mRNA decapping 3)
- CCDC137 (coiled-coil domain containing 137)
- NOC2L (NOC2 like nucleolar associated transcriptional repressor)
- METTL1 (methyltransferase 1, tRNA methylguanosine)
- CTPS1 (CTP synthase 1)
- DPAGT1 (dolichyl-phosphate N-acetylglucosaminephosphotransferase 1)
- PDCD11 (programmed cell death 11)
- NOP2 (NOP2 nucleolar protein)
- CPSF4 (cleavage and polyadenylation specific factor 4)
- DDX56 (DEAD-box helicase 56)
- KIF22 (kinesin family member 22)
- MOGS (mannosyl-oligosaccharide glucosidase)
- TRAIP (TRAF interacting protein)
- FANCG (FA complementation group G)
- BCS1L (BCS1 ubiquinol-cytochrome c reductase complex chaperone)
- NAT9 (N-acetyltransferase 9)
- MYBBP1A (MYB binding protein 1a)
- NUP85 (nucleoporin 85)
- AAAS (aladin WD repeat nucleoporin)
- ILF3 (interleukin enhancer binding factor 3)
- VARS1 (valyl-tRNA synthetase 1)
- PES1 (pescadillo ribosomal biogenesis factor 1)
- METTL13 (methyltransferase 13, eEF1A N-terminus and K55)
- WRAP53 (WD repeat containing antisense to TP53)
- CHTF18 (chromosome transmission fidelity factor 18)
- SCAMP3 (secretory carrier membrane protein 3)
- MCM7 (minichromosome maintenance complex component 7)
- KLHL17 (kelch like family member 17)
- NOP56 (NOP56 ribonucleoprotein)
- SSRP1 (structure specific recognition protein 1)
- XPO5 (exportin 5)
- C19orf48P (chromosome 19 open reading frame 48, pseudogene)
- HYOU1 (hypoxia up-regulated 1)
- NOL6 (nucleolar protein 6)
- GCN1 (GCN1 activator of EIF2AK4)
- ENTR1 (endosome associated trafficking regulator 1)
- NOC4L (nucleolar complex associated 4 homolog)
- EIF3B (eukaryotic translation initiation factor 3 subunit B)
- IFRD2 (interferon related developmental regulator 2)
- ZMYND19 (zinc finger MYND-type containing 19)
- ABCF2 (ATP binding cassette subfamily F member 2)
- RPAP1 (RNA polymerase II associated protein 1)
- DDX12P (DEAD/H-box helicase 12, pseudogene)
- DHX37 (DEAH-box helicase 37)
- IPO4 (importin 4)
- RCE1 (Ras converting CAAX endopeptidase 1)
- DPH7 (diphthamide biosynthesis 7)
- WDR46 (WD repeat domain 46)
- SNRPA (small nuclear ribonucleoprotein polypeptide A)
- PRPF31 (pre-mRNA processing factor 31)
- NLE1 (notchless homolog 1)
- DDX31 (DEAD-box helicase 31)
- MKS1 (MKS transition zone complex subunit 1)
- TOE1 (target of EGR1, exonuclease)
- SLC5A6 (solute carrier family 5 member 6)
- SRRT (serrate, RNA effector molecule)
- TWNK (twinkle mtDNA helicase)
- WDR4 (WDR4 tRNA N7-guanosine methyltransferase non-catalytic subunit)
- DDX39A (DExD-box helicase 39A)
